Organism: Homo sapiens
Source: MSigDB 2026.2.Hs, GO molecular function

Members (1063):
A1CF, AAAS, ABI1, ABI2, ABI3, ACAD9, ACBD3, ACTR1A, ACTR1B, ADAP2, ADD1, ADD2, ADGRL3, ADRM1, AIFM1, AIM2, AIMP2, AKAP10, AKAP13, AKAP6, AKIRIN2, ALG14, ALKBH5, ALYREF, AMBRA1,
AMER1, AMER2, AMER3, AMFR, ANAPC7, ANK1, ANK2, ANK3, ANKRD13A, ANKRD13B, ANKRD13D, ANKRD9, AP1G1, AP1G2, AP1M1, AP1M2, AP1S1, AP1S2, AP1S3, AP2A1, AP2A2, AP2B1, AP2M1, AP2S1, AP3M1,
AP3M2, AP4E1, AP4M1, APBB1IP, APH1A, APH1B, APPBP2, AR, ARF6, ARHGAP26, ARMC5, ARPC4, ARPC5, ARPC5L, ARRB1, ARRB2, ARRDC1, ARRDC4, ASB1, ASB11, ASB15, ASB16, ASB18, ASB7, ASB9,
ATAD2B, ATG14, ATG16L1, ATG2A, ATG2B, ATP1B1, ATP1B2, ATP1B3, ATRX, AXIN1, BAG3, BAIAP2, BAIAP2L1, BAIAP2L2, BANK1, BARD1, BAZ2A, BBS4, BCL10, BCL3, BECN1, BECN2, BET1, BET1L, BEX1,
BFAR, BICD1, BICD2, BIN3, BLNK, BNIP1, BNIP3, BRCA1, BRCA2, BRD1, BRD2, BRD3, BRD4, BRD7, BRD9, BRDT, BRPF1, BRPF3, BTRC, C1QBP, CAB39, CACHD1, CALR, CAPRIN1, CARD10,
CARD11, CARD14, CARD8, CARD9, CASC11, CAV1, CAV2, CBX1, CBX2, CBX3, CBX4, CBX5, CBX8, CCDC134, CCDC38, CCIN, CCNF, CCNT1, CD19, CD247, CD2AP, CD3E, CD3G, CD53, CDC16,
CDC20, CDC23, CDC27, CDC42SE2, CDC50A, CDC50B, CDCA2, CDH5, CDK5RAP3, CDY1, CDY1B, CDY2A, CDY2B, CDYL, CDYL2, CEP112, CEP152, CEP55, CEP57, CEP57L1, CEP97, CGAS, CHD1, CHD1L, CHD5,
CHD8, CHIC2, CHPF, CHPF2, CIB1, CIDEC, CLNK, CNKSR1, CNKSR2, CNKSR3, CNP, CNTLN, COG3, COL11A1, COL11A2, COL14A1, COL19A1, COL1A2, COL8A2, COMMD1, COX7A1, COX7A2, COX7A2L, COX7A2P2, CPNE1,
CPNE3, CPNE6, CPNE7, CPT1A, CRADD, CRBN, CRK, CRKL, CRYZL2P-SEC16B, CSDE1, CSNK2B, CSTPP1, CXXC1, DAB1, DAB2, DAB2IP, DAXX, DBNL, DCAF1, DCAF12, DCAF13, DCAF7, DCTN2, DDB1, DDRGK1,
DDX20, DDX3X, DDX4, DDX6, DEDD2, DET1, DGCR8, DLG4, DLG5, DNAJB2, DNAJC2, DNMT1, DNTTIP1, DOK1, DOK2, DOK3, DOK4, DOK5, DOK6, DOK7, DPF2, DPM3, DPPA3, DTL, DTX3L,
DUSP19, DVL2, DVL3, DYNC1LI1, ECSIT, EDC3, EDC4, EHD1, EHD2, EHD3, EHD4, ELAVL1, ELAVL2, ELAVL3, ELAVL4, ELOC, ELOF1, EME2, EMP2, ENC1, EPB41L3, EPC1, EPC2, EPS15, EPS15L1,
ERCC2, ERCC4, ERCC6, ERCC8, ERG28, ERLEC1, EXOC7, EZH1, FAAP20, FADD, FAF2, FAM120A, FAM120A2P, FAM81A, FAN1, FBXL12, FBXL17, FBXL19, FBXL2, FBXL21P, FBXL3, FBXL4, FBXL6, FBXL8, FBXO10,
FBXO11, FBXO22, FBXO24, FBXO28, FBXO3, FBXO31, FBXO32, FBXO38, FBXO39, FBXO4, FBXO42, FBXO44, FBXO45, FBXO46, FBXO48, FBXO7, FBXO9, FBXW11, FBXW4, FBXW7, FBXW8, FCRL2, FEM1A, FEM1B, FEM1C,
FGA, FGF2, FIRRE, FITM1, FITM2, FKBP4, FKBP5, FLRT1, FLRT2, FLRT3, FMR1, FREY1, FRMD4A, FRS2, FRS3, FSCN1, FSCN2, FSCN3, FUS, FXR1, FXYD2, FYTTD1, FZR1, G3BP1, G3BP2,
GAB1, GAB2, GAB3, GAB4, GABARAPL1, GAN, GAS2L1, GAS2L2, GAS6, GATAD2A, GET1, GFI1, GGA3, GID8, GIT1, GLYR1, GMEB1, GNB1, GNB2, GNB3, GNB4, GNB5, GNGT1, GOLGA5, GOLPH3,
GOLPH3L, GORAB, GOSR1, GOSR2, GPHN, GPR161, GPR179, GRAPL, GRB10, GRB14, GRB2, GRB7, GRIP1, H1-2, H2AX, HAX1, HCFC1, HCLS1, HCST, HDGFL2, HELLS, HERPUD1, HGS, HIP1, HIP1R,
HLTF, HNRNPA2B1, HNRNPC, HOMER1, HOMER2, HPF1, HRAS, HSH2D, HSP90AA1, HSPA8, HTATSF1, ICE1, IFFO1, IFNAR1, IFNAR2, IGF2BP1, IGF2BP2, IGF2BP3, IKBKG, ILK, ING1, ING2, ING3, ING4, ING5,
INSC, INTS4, INTS6, INTS6L, IPCEF1, IPP, IQCB1, IQGAP1, IQSEC2, IRAK1, IRAK1BP1, IRAK2, IRGM, IRGQ, IRS1, IRS2, IRS4, ITSN1, ITSN2, IVNS1ABP, JADE1, JADE2, JADE3, JARID2, JCHAIN,
JUP, KANK1, KBTBD12, KBTBD2, KBTBD3, KBTBD6, KBTBD7, KBTBD8, KCTD10, KCTD13, KCTD17, KDM4A, KEAP1, KGD4, KHDRBS1, KIF12, KLF12, KLHDC1, KLHDC10, KLHDC2, KLHDC3, KLHL1, KLHL10, KLHL11, KLHL12,
KLHL13, KLHL15, KLHL17, KLHL18, KLHL2, KLHL20, KLHL21, KLHL22, KLHL23, KLHL24, KLHL25, KLHL26, KLHL28, KLHL29, KLHL3, KLHL30, KLHL32, KLHL35, KLHL36, KLHL38, KLHL4, KLHL40, KLHL41, KLHL5, KLHL6,
KLHL7, KLHL8, KLHL9, KMT2E, KRTCAP2, KSR1, KSR2, L3MBTL1, L3MBTL2, LALBA, LAMP2, LAMTOR1, LAMTOR2, LAT, LBR, LCP1, LCP2, LDLRAP1, LGALS3, LIAT1, LIN28A, LIN7A, LIN7B, LIN7C, LPL,
LRRC49, LRRC4C, LRRC58, LRRC7, LRRC75A, LRRK2, LRWD1, LZTR1, MAD1L1, MAD2L2, MAGI2, MAGI3, MAP1A, MAP2K1, MAP2K2, MAPK8IP1, MAPK8IP2, MAPK8IP3, MAPKAP1, MAPRE2, MAPT, MARK4, MAVS, MBD1, MBD2,
MBD3, MBD3L1, MBD3L2, MBD3L2B, MBD3L3, MBD3L4, MBD3L5, MBTD1, MCUR1, MDC1, MECP2, MEG3, MEN1, MICALL1, MIMS2, MIS18A, MKI67, MLLT10, MLLT3, MLLT6, MLPH, MLST8, MMS19, MNAT1, MNMIP1,
MOB4, MORC3, MORC4, MORN3, MPHOSPH8, MPP7, MROH2B, MSH6, MSI1, MSL1, MSL2, MSL3, MSL3B, MTERF4, MTF2, MYD88, MYH9, MYO1F, MYOZ1, MYOZ2, MYOZ3, NAPA, NAPB, NAPG, NBN,
NCAPD3, NCAPG2, NCK1, NCK2, NCSTN, NDC1, NDC80, NEAT1, NEFH, NEFL, NF2, NFE2L2, NHERF1, NHERF2, NHERF4, NIPSNAP1, NIPSNAP2, NIPSNAP3A, NIPSNAP3B, NLRP1, NLRP12, NLRP3, NLRP6, NMD3, NMNAT1,
NMNAT2, NOLC1, NOS1AP, NOSTRIN, NUFIP1, NUP153, NUP62, NUP98, OBSL1, OPTN, ORC4, OSTC, PABPN1, PACSIN2, PAG1, PAK4, PALM, PAQR3, PARD6A, PARTICL, PATL1, PATL2, PCM1, PCMTD1, PDCD6,
PDZD11, PDZD8, PDZK1, PDZK1P1, PEF1, PEX1, PEX14, PEX26, PEX3, PEX5, PEX5L, PEX6, PFDN2, PGLYRP2, PHAX, PHF1, PHF13, PHF14, PHF19, PHF2, PHF8, PHIP, PIH1D1, PIK3R1, PLAA,
PLIN1, PLS1, PLS3, POLD3, POLDIP2, PPP1R10, PPP1R21, PPP1R3C, PPP1R9A, PPP1R9B, PPP2R2A, PPP2R2D, PPP2R3A, PPP4R2, PPTC7, PRAME, PRAMEF1, PRAMEF10, PRAMEF11, PRAMEF12, PRAMEF13, PRAMEF14, PRAMEF15, PRAMEF17, PRAMEF18,
PRAMEF19, PRAMEF2, PRAMEF20, PRAMEF22, PRAMEF25, PRAMEF26, PRAMEF27, PRAMEF33, PRAMEF4, PRAMEF5, PRAMEF6, PRAMEF7, PRAMEF8, PRAMEF9, PRDM16, PRNP, PRPF31, PRPF6, PRR3, PRRC2A, PRRC2B, PSMC6, PTENP1-AS, PTPN11, PWP1,
PWWP2A, PYCARD, PYGO1, QKI, QTRT2, RAB11FIP3, RAB3A, RAB40A, RAB40AL, RAB40B, RAB40C, RACGAP1, RACK1, RAD17, RAD50, RAD52, RAD54B, RAG2, RANBP10, RANBP2, RANBP9, RAPGEF4, RAPH1, RAPSN, RB1CC1,
RBM33, RBM46, RBM47, RC3H1, RC3H2, REPS1, REPS2, RETREG1, RETREG2, RETREG3, REV1, RGS14, RHNO1, RHOBTB2, RHOU, RICTOR, RIMBP2, RIOK3, RIPK1, RIPK2, RNF169, ROPN1B, RPA1, RPTOR, RRAGA,
RRAGC, RRP8, RUFY1, RXRG, SAGE1, SAGE2P, SAMD14, SARM1, SART3, SAYSD1, SBF1, SCRIB, SDCBP, SEC16A, SEC16B, SEC22A, SEC22B, SEC24C, SEL1L, SERINC1, SETDB1, SGF29, SH2B1, SH2B2, SH2B3,
SH2D1A, SH2D1B, SH2D2A, SH2D4A, SH2D4B, SH2D6, SH2D7, SH3BGR, SH3BGRL, SH3BGRL2, SH3D19, SH3GL1, SH3GL2, SH3GL3, SH3GLB1, SH3GLB2, SH3KBP1, SH3RF1, SHANK1, SHANK2, SHANK3, SHARPIN, SHB, SHC1, SHISA5,
SIKE1, SIT1, SKP1, SKP2, SLA2, SLC35D3, SLC4A1, SLC9A1, SLC9D1, SLMAP, SMAD6, SMAD7, SMARCA5, SMDT1, SMIM26, SNAP23, SNAP25, SNAP29, SNAP47, SNAPIN, SNX17, SNX27, SNX31, SOCS2, SOCS6,
SOCS7, SORBS1, SORBS2, SORBS3, SOS1, SPACA6, SPAG4, SPAG9, SPATA18, SPATA2, SPIN1, SPIN2A, SPIN2B, SPIN3, SPIN4, SPOCD1, SPRYD3, SPSB1, SPSB2, SPSB3, SPSB4, SPTBN4, SQSTM1, SRRT, SRSF3,
ST13, STAP1, STAP2, STAT3, STEEP1, STING1, STK38, STON1, STON2, STRIP1, STRIP2, STRN, STRN3, STRN4, STUB1, STX10, STX11, STX12, STX16, STX17, STX18, STX19, STX1A, STX1B, STX2,
STX3, STX4, STX5, STX6, STX7, STX8, STXBP2, SUFU, SUN1, SUN2, SUN3, SUN5, SURF6, SUV39H1, SUV39H2, SUZ12, SYN1, SYNE1, SYNE2, SYNE3, SYT1, TAF1, TAF1L, TAF3, TAF7,
TARDBP, TASOR, TASOR2, TAX1BP1, TCAP, TCHH, TCOF1, TDRD3, THAP7, THOC5, THUMPD1, TIA1, TIAL1, TICAM1, TICAM2, TIMM29, TIRAP, TJP2, TMA16, TMED8, TMEM70, TMEM81, TNF, TNFAIP1, TNRC18,
TNRC6A, TOMM70, TONSL, TOP1, TOPBP1, TP53, TP53BP1, TP53INP1, TP53INP2, TPGS1, TPGS2, TRADD, TRAF1, TRAF2, TRAF3, TRAF3IP3, TRAF4, TRAF5, TRAF6, TRAT1, TRDN, TRIM11, TRIM17, TRIM22, TRIM24,
TRIM28, TRIM32, TRIM5, TRIM55, TRIM6, TRPC4AP, TSNARE1, TTC1, TTLL12, TULP3, TUT1, TYROBP, UBL7, UBQLN2, UBR4, UBXN8, UHRF1, UHRF2, UIMC1, ULK4, UQCC4, USE1, USP15, UVSSA, VAMP1,
VAMP2, VAMP3, VAMP4, VAMP7, VAMP8, VAPA, VAPB, VBP1, VCP, VHL, VPS11, VPS18, VPS29, VPS35, VPS41, VPS8, VTI1A, VTI1B, WARS1, WDR45, WDR45B, WDR5, WDR59, WDR6, WDR73,
WDR77, WIPF1, WIPI1, WIPI2, WNK1, WNK3, WWC1, WWC2, WWC3, XK, XRCC4, YBX1, YEATS2, YEATS4, YKT6, YTHDC1, YTHDC2, YTHDF1, YTHDF2, YTHDF3, YWHAE, ZAR1, ZC3H18, ZC3HAV1, ZCWPW1,
ZCWPW2, ZDHHC11, ZFP36, ZFP36L1, ZFP36L2, ZMYND11, ZMYND8, ZNF432, ZNF598, ZNF618, ZNRD2, ZSWIM8, ZW10

Set: GOMF_PROTEIN_MACROMOLECULE_ADAPTOR_ACTIVITY
protein-macromolecule adaptor activity
Exact source: GO:0030674
